microRNA set: PLCXD1
Species: Homo sapiens
Database: miEAA, NPInter mature

microRNAs (9):
- hsa-miR-144-3p
- hsa-miR-1825
- hsa-miR-3065-3p
- hsa-miR-3147
- hsa-miR-3154
- hsa-miR-3178
- hsa-miR-4291
- hsa-miR-646
- hsa-miR-661
